negative regulation of keratinocyte migration
Rattus norvegicus, Gene Ontology annotations

Any process that stops, prevents, or reduces the frequency, rate or extent of keratinocyte migration.

Identifier: GO:0051548
Synonyms: down regulation of keratinocyte migration; down-regulation of keratinocyte migration; downregulation of keratinocyte migration
Parent terms: is a negative regulation of epithelial cell migration; is a regulation of keratinocyte migration
Regulates: negatively regulates keratinocyte migration
Aspect: biological process
Evidence codes: ISO sequence orthology

Genes annotated directly (2):
- Pten (phosphatase and tensin homolog): involved in, ISO
- Eppk1 (epiplakin 1): involved in, ISO
